Transcription factor: ATF4 (activating transcription factor 4)
Species: Homo sapiens
Database: ChEA3, ReMap ChIP-seq library
Content: genes near the strongest ChIP-seq peaks of the factor, merged over experiments

Putative targets (1444):
TRIB3 GARS1 ARHGAP9 SESN2 GLI1 COXFA4L2 SHMT2 CCDC9 MARS1 INHBE MIR3128 NRSN2-AS1 NRSN2 HERPUD1 LARS1 HAPSTR1 STAC3 DDIT3 MIR616 MIR6758 MBD6 FILIP1L RBCK1 RNU1-7P RN7SKP223
XBP1 BBC3 ALDH2 ATP5IF1 NXPH4 LINC01714 PANDAR CDKN1A PIK3C2B MIR6775 RN7SL251P INAFM1 SERPINA3 SLC7A5 B4GALT1-AS1 B4GALT1 MDM4 DNAJC8 ORM1 RTN4 RNU6-1250P ABTB2 INPP5B TECTB RNU4ATAC15P
SLC7A11 ORM2 MIR3190 TMEM114 DDIT4-AS1 DDIT4 MRPS15 DDX19B PCK2 IARS1 LINC02485 TSEN15 TBL1X EIF2S3 PDAP1 KNL1 AARS1 ASNS NUPR1 ULBP1 LURAP1L-AS1 APBB2 SUB1 GOT1 PLEKHH3
GZF1 PSAT1 BUD31 PPP1R15B JDP2 CHAC1 ISL2 TARS1 HSPA9 ANP32B BCAT1 EPRS1 ADM2 STC2 BTF3L4 NARS1 TXNDC12 GPT2 SREBF1 LMO4 OLMALINC TSPAN1 CBX4 VLDLR CLIP1-AS1
SLC7A1 SH2B3 TMEM267 S100PBP EIF1 MTHFD2 PPP1R3C SNORA80D SLC6A9 XPOT STK40 YARS1 WDR25 MTHFD1L RCN1 TMEM9 BLTP3A CLIC4 CEBPB-AS1 RNF41 SARS1 SNORA84 SH3KBP1 NABP2 EIF4EBP1
MIR3651 WARS1 ANKRD11 G0S2 RBM27 ATXN2L SPG7 CEBPB GTPBP2 LONP1 RCC2 CATSPERD MEF2B MID1IP1-AS1 HSPA5 MAD2L1BP LOX CNOT1 SH2D6 FGG PXK DTD1 RNU6-470P TCEA1 XAF1
TNFRSF10B CAPG RAD21 MIR3610 RAD21-AS1 PGLS RNF187 ARTN SLC1A5 RN7SKP155 LINC01431 PLCB1-IT1 SPRED2 RNU6-543P SERPINA1 KLHDC4 SEL1L NCKAP5L NFIL3 INTS7 DTL BCDIN3D-AS1 NFE2L2 MID1IP1 AGPS
RAB3GAP1 TXNDC12-AS1 MIOX ADIPOQ-AS1 CNTN6 INHBC ZNF516 ZNF516-DT CNTNAP1 RNU7-94P ETV5 SLURP2 CEP120 HNMT CCR10 GDAP1L1 AHSG SBF1 MRPS35 SLC7A7 AIMP2 MRPL52 RN7SL638P PMS2 REP15
SERPINH1 NFE2L1 RTN3 SNTB1 RNU6-24P RN7SL706P MKNK2 LINC01303 MIR4296 PPCDC TMPRSS3 SLC39A5 LINC00877 MAP3K19 GDF15 IL1A MIR1288 MALAT1 CNOT4 BCDIN3D EDEM1 HKDC1 NEDD9 PACRG-AS3 KCNG1
ARL4D R3HDM2 H1-0 LYPD2 AVL9 LSM5 NXT1 LSM10 SACK1A KDM7A LRAT FTH1 BEST1 TULP4 KDM7A-DT FLRT1 MIR4491 UBC RNU6-927P MIR5188 LINC01273 LINC01700 HSD11B1 SMOX RAB44
CEBPG NCOR1 LINC01344 PPM1E ATP1A3 STRADB TCP11L2 RN7SL279P RNU6-1218P RNA5SP482 MIR6761 MMP14 RNU6-1137P GCAT C12orf56 COLGALT2 OSCP1 ABCA4 C5AR1 LYNX1 PIGL PSMG4 SNORD63 LINC00690 LYNX1-SLURP2
AKAP10 TUBB2B EEIG1 SGF29 PTRH2 VMP1 TBX15 LARP6 LRRC49 ANKRD61 NIBAN3 HCK FOXK1 UBASH3A CKAP4 GARIN4 CLIP1 TNRC18 CCR7 RNU4-27P TULP2 NUCB1 SPECC1 NAV2-AS3 LINC01977
SNORA28 SNORD63B LINC01450 MRPL33 FBXO48 APLF IPO13 FHL2 RNU7-107P RN7SL178P TMPO-AS1 CETP ATL3 MIR8056 RSPH9 COPZ2 TUBG2 SMIM26 DERL1 TBC1D31 ADIPOQ GAPVD1 TMPO CYP27A1 RN7SL153P
S100A11 TSPYL6 EIF5 MIR152 CSF3R NRBF2 RNA5SP479 PPP1R15A MIR6715A DLG1 MIR4797 DLG1-AS1 ERGIC1 MIR1208 MIR4721 RNU6-194P LMF2 BORCS8-MEF2B MEX3C RFXANK HNRNPA3 NCAPH2 IGFN1 OR11H4 MIR4444-1
DCAF11 RN7SL394P MOB1A BORCS8 ATP1A2 SF3A3 LINC00910 VEGFA RN7SL440P NRL MIR6504 LINC02525 SLURP1 MIR8058 CYP2R1 LCLAT1 TFF1 NOX3 RNU6-510P MIR3189 PEDS1 PEDS1-UBE2V1 NEMP2 LAMB3 RN7SL120P
MAN1A1 ULBP2 TUFM KTI12 CDC14A RN7SL376P WDSUB1 VLDLR-AS1 ATP1A4 SH2B1 RNU2-4P CCM2L GAST PLEKHA4 LY6D CPNE6 GPAM MARK3 ARHGEF2 PRAL RNA5SP481 RNU6-1243P MIR33B FBXO39 DCT
MIR6777 DLL4 AKNA RN7SKP245 THUMPD3-AS1 BHLHE40-AS1 ARHGAP35 RNA5SP497 PGPEP1 RNU1-88P RPUSD2 FGA CCDC117 COBLL1 BTBD2 ETFA RTP3 TMEM8B DCUN1D5 VPS45 C4orf46 ETV5-AS1 LINC01127 CLPB SERPINF1
F7 BARHL1 NCOA7 GHITM ZBED3 ABCG1 PREPL EIF2S2 MRPS30-DT TMEM268 ALKBH3-AS1 MIR3649 FUT1 TMEM150B MRPS30 FGF21 GLRA1 RBM39 LRIF1 ETFDH RSL24D1 ANK2 ZNF460 CAMKMT SNORC
HTR5A CARS1 CNOT12 RNA5SP321 TIMM44 CORO7 CSTA PRB2 RNPEPL1 CLGN GRIK4 UBB DXO BCL6 AXDND1 HDAC5 C5 BLCAP BRME1 DNAJA3 MIR6864 MFAP4 BHLHE40 P4HB MAPK8IP2
DLGAP1-AS2 ZNF460-AS1 HSPB6 FAM241A STS SCRT1 PROSER3 SETD5 SECISBP2 APOL6 MMP24 MIR7-3HG DMGDH SST CC2D1A XKR7 MIR6780B GRPEL2 AIG1 ZBED3-AS1 ADGRG3 EPHA10 FUT5 S100P HPCA
JMY CPLX2 MIR6865 ASXL2 NPAS4 SLC39A14 APOA2 SLC38A2 RAB37 SNAP25 ALDH1L2 RHBDD1 CHMP4C HINT2 ZFP69B UTP14C SLC1A4 LINC02212 ENO1 WHR1 GRB10 DOC2B ATF6 KDM6B MIR7-3
CARD9 RNA5SP60 RNA5SP192 FRRS1L CTH HES3 CELSR3 FBXO11 DESI2 GPR39 DDR2 SPATA41 RYK GNG5 GOSR2 SH3BP2 CHKB RNA5SP113 PPP4R4 H2AZ1 SLC38A1 RNA5SP120 KIAA0232 SLC3A2 AGA
RNA5SP112 SLC10A1 NTMT1 INSM2 ENO1-AS1 WSB2 ZFAND1 PHYKPL LAIR1 TXNDC5 FAM24A MAST1 SARAF ANP32A HTR5A-AS1 KMT5A KCNB1 CDC42EP1 ARFGEF2 TOMM40L SPAG7 SPINK1 LINC01331 RN7SL592P SNHG1
GFPT1 NR1H4 ODC1 GADD45A EIF4G3 RNU6ATAC34P PYY LINC00315 CTDSP2 LINC02585 ADAM15 CDHR2 RNU6-152P NAGS SNORA10B TRIM25 ANGPTL8 LIN28A KCNH7 F2RL3 LINC00691 FOSL2 SPAG8 SNORD25 LRRC8D
HGD FOXK2 UNC93A C8B KLHDC7B MKX-AS1 SLFN5 RNU2-12P HNRNPA0 C22orf15 AGAP1 EXTL1 DNAJB14 MANEA-DT LINC01093 DCST1-AS1 RNF44 MANEA KHK PTER TTC7A SNORD26 WBP4 IKZF4 RNU6-140P
MIR5187 MMP11 MRPL48 MIR148A RTBDN ELF1 SNAI2 LINC02346 MPPED1 CHCHD10 DCTN2 SAMD3 LINC01637 NXPH1 CDC34 ANKMY1 LINC01932 EIF4G2 RNU6-495P LINC02481 IRF2BP2 SNORD27 RN7SL783P ASS1 SNORA80B
TMEM200A LINC00607 RNU6-304P HS1BP3-IT1 RNA5SP386 ZXDC FBXO31 MIR4718 IFNAR2 DGAT2 ARHGAP23 EGR2 MKX RNY3P8 MIR3193 THRB-AS1 RNA5SP280 HEATR6 CFAP58-DT GPR83 SCD PTCD2 MINPP1 LINC02539 IL27
CFAP58 LINC00489 SNORD28 SPESP1 NAV1 RNF103-CHMP3 MIDEAS KIF21B NKX1-1 ZBTB43 RNU7-90P SHANK2-AS2 SNORD97 MIR4680 MIR4295 DPM2 TTLL11 GSN-AS1 CALM2 SERPINE1 TXNRD1 RN7SL441P KLHDC10 C10orf95 RN7SKP224
CHKB-CPT1B CPT1B SYCE3 CHKB-DT CMKLR2 DLGAP3 NUCB1-AS1 RNU6-351P ACTR3 CLDN7 ISCA1 MAP1LC3B TBXAS1 NHLH1 MRPS27 ZNF23 CCPG1 PIERCE2 THRB KLHL15 CORO7-PAM16 SMIM17 SNORA13 PYCR1 KCTD14
RNU6-474P SEMA3F TMPRSS9 GAL3ST2 RPL32 NAIF1 LINC01818 SLC25A25 BOD1L2 RN7SL363P LIPC POLR3E MASP1 SLC68A1 RNU6-548P SLC38A3 RN7SKP227 HIPK2 APMAP ASAP3 LINC01151 MIR613 CAPN5 SNORA63C EMILIN1
SNORA14A ID1 KMT5C ZNF780A AJUBA AKTIP SIAH2-AS1 CADM3 LINC01625 MTSS2 EPB41L4A-AS1 SNORD30 DUSP28 PRDX3 TFIP11 RMND5A CPE LRRC2 AEBP1 THRAP3 ZNF22 SEMA3F-AS1 CD247 C10orf95-AS1 SERPINA2
KCNK15-AS1 SNORA7A IGFBP1 ATXN1 MRFAP1 DUSP14 RNU7-85P PRSS23 NCKAP1 EPB41L4B RN7SKP268 KCNK15 PTPRH ZNF22-AS1 LINC01132 IP6K3 UBE2H WDR91 PRRT1 COA1 DACT2 MYPOP ACSL4 CXCL17 MIR3153
SNORA47 CTDNEP1 FLACC1 PPT2 NNAT MIR4666A SRI BMF FURIN SFXN4 RN7SL684P EIF3F RN7SKP44 VTN SNORD12 RNA5SP442 NDEL1 SIAH2 SNORD22 BPIFA3 WDPCP PPT2-EGFL8 LURAP1 LINC01966 SLC12A5-AS1
GDPD5 BEAN1 RNA5SP277 SCO2 FOXP4 MAT1A DNAH17-AS1 SNORD12B MYORG FAM228A CARM1 ALPI ABCC10 CCDC32 RN7SKP200 CKS2 MIR6090 SLC38A4 SLC12A5 GRID2IP LINC01639 ELP5 NTNG1 RNF103 HTD2
RPP14 PROSER2 AGO2 RNU6-450P SH2D7 KIF5A NKAP EEF1E1 GALR3 ATP8B2 EEF1E1-BLOC1S5 TBC1D2B GLRX5 RNU6-769P IZUMO1 SLC2A8 SCARNA13 RNU6-175P NEK10 SCNN1B DAGLA RAPGEF4 ADAMTS17 LIPE RNU1-91P
DNLZ ERICD LHPP ICMT-DT LINC02091 SNORD12C CHD5 SYDE1 FCER1G ROCK2 WFDC21P AGAP1-IT1 ICMT FXYD4 CKAP2L LIN37 CYP3A4 ACOX1 RNU6-1149P LINC00824 RN7SL552P ABCC12 SUPV3L1 B9D1 SCARB1
ZC3H18 RNU6-969P TEN1-CDK3 TEN1 MRPS16 ZNFX1 MILIP FETUB MYH9 SP100 RAPGEF4-AS1 IRF2BP1 MAFG PCSK6-AS1 ALDOB ARFGAP3 CALCB DLGAP1-AS1 FOXP4-AS1 SNHG10 DGAT1 ZFAS1 MYADML2 MAPK7 DENND10
FOLR1 ZNF821 PCCA RUFY3 ASF1B PTP4A2 LINC02482 C4A MIR3646 PYGB LINC02453 RAP1GAP CPSF4 IGSF8 ITGB1-DT BRD3 RNU4-82P PRDM10 MYT1 MPRIP-AS1 RAB43 ARHGDIA SAMD4A PRDM10-DT SLC45A2
USP3 HINT3 TOR3A SPATA4 LINC01814 TP53INP1 SREBF2 NBEA AGXT IGFBPL1 ERFE L1CAM LGALS7B RN7SKP16 CEP152 GNAT1 RN7SL568P SSRP1 UBAC1 LINC02324 PRR22 CREBL2 VPREB3 MB LCOR
RNU6-784P MIR6509 AIFM3 SLC22A11 ZNF629 MARCKS TNFRSF10C OSER1-DT RNA5SP512 OR1I1 IL12A ITPRIP VIPAS39 TMEM132E-DT AHSA1 SLC22A25 SULT2B1 OSER1 GRPEL2-AS1 CRIPTO CAT FRK RNU6-1010P SPHK1 STXBP5
MIR6780A CLINT1 SCN10A PCYOX1L RNU6-131P TYMP MIR4654 NLRP10 STXBP5-AS1 C16orf54 CDK3 ZMYND15 U2AF1L4 LINC00887 LTF CXCL16 USP1 LINC02489 RNU7-196P LINC01429 NR2C2AP OST4 RNU6-520P LINC00908 ZC3H12D
TIMP3 PSENEN MIR4649 SMARCC2 THRSP ZNF785 RN7SL285P RAB17 CASP4 LINC02371 ASPRV1 MIR1228 CASC19 ALAS1 LINC01572 TST RNU7-156P DCAKD TMEM132E L3MBTL2 SCARB2 AQP10 STEAP2 UBR4 NELFE
SKIC2 FGF19 RNU6-476P LINC01808 FAM47E AMACR TRABD2A MMP28 TEF ZNF682 ABCC4 CIMAP1B C9orf50 SUOX TMEM86B ALG11 P2RX3 SLC30A10 SPMIP6 CCR1 LRRFIP1 RNU6-1257P ACSL1 CFAP119 MPST
DNAJC9 RNU6-1208P CSRNP2 ATP7B LGALS4 PLCXD1 CENPP MIR6728 KLHL30-AS1 C5orf34 RN7SL851P RN7SL162P TMEM123 SYT7 RN7SL513P CEP250 STRA8 THSD4-AS1 NOL8 CRADD NR1I3 NMT2 RNU1-138P FGL1 RNY4P20
VNN2 FNDC5 GDF5 FAM221B RNF40 ZNF70 MIR548Q DSG2 SGMS2 TMSB10 SMOC1 RN7SL277P CSNK2A1 LINC00538 VNN3P IL22 MIR607 AMZ1 RN7SL184P ZC3HC1 RNA5SP84 SLC25A33 MIR21 CYP2A7 MIR6738
IFI27L2 LINC01359 TMEM54 RASIP1 ENOX1-AS1 RNU6-500P LINC02402 DCST1 ETF1 DCST2 TMEM63B LINC02451 DNAJC9-AS1 LRRC25 MIR6804 MIR1289-1 RNU6-956P FRY-AS1 MIR3605 H2BC26 UST-AS1 FSD1L MMP17 MIR1236 EFNA4
TCIM HMGN2 SEBOX IGFLR1 LINC02900 MIR7150 KCNRG SNORA14B PLEKHS1 TLR9 ALG13 MRPL14 H2AC25 GZMM STXBP2 SLC25A36 PAIP1 DEPP1 DUSP12 GNAI2 GPR153 POLM RXFP1 RNU6-1201P KCNMB3
KLHL3 RNA5SP172 CCDC102B LDLRAD3 SARM1 CACNA1D SIRT7 TMX3 PRRG1 TMEM88 FKBPL MRFAP1L1 LINC01797 ATPSCKMT CCT5 LTO1 RN7SL519P TOMM20 AFAP1-AS1 TIPIN ERN2 MXD1 DYNC1H1 BRD4 MAP2K1
PDRG1 LINC00184 GABARAP RNU6-1191P SCLY LINC01754 RETN EPB41L5 RNU7-18P GGA2 RNU6-833P MIR5787 BBIP1 ARHGAP33 OR11H7 UQCRQ F10 SPATS2L TMEM174 MIR6730 PEAK1 SHOC2 MIR2277 FOLR2 TAT
MEG3 DYNC2H1 ABCB4 GDF9 RTL9 SLC13A3 DUS3L HMG20A LINC01039 SLC52A2 TMPRSS12 VCAN-AS1 STEAP3 TMEM161A ULK1 DENND1A LYPD6B BEAN1-AS1 CTXN1 TM2D3 SOX12 MIR4793 TRIB1 FHL3 MARCHF6
PSPH HROB CCT6A RNU6-1122P NDC80 METTL4 PIGU ATF6B E2F6 GREB1 EGFL8 CATSPERQ SGMS1-AS1 CXCL3 CAMTA2 IFNG-AS1 DUSP6 ELP3 SGMS1 GLTP SNX2 DNAJB12 LIPM UBFD1 LECT2
MIR16-1 CREB3L1 DCUN1D3 PCP2 ERI2 SHROOM1 MIR15A TMSB4X KCTD17 ACBD6 MAST4-IT1 PLEKHA6 RN7SKP163 RNU2-60P CYB5D1 IL4 LINC02028 RNA5SP218 IFIT3 RNU6-879P COPA EARS2 MIR578 NANOS2 RNF121
LINC02205 NCSTN TXNDC8 SERPINF2 LINC00205 LYRM1 RN7SL751P MIR5189 RNA5SP149 RNU7-195P POFUT2 ARPC1B NUAK1 SHANK2-AS1 RNU7-3P MIR6848 MIR146B PHF23 TM4SF5 MLPH MAP4 MIR6794 HAUS4 PIP5KL1 TYW5
FUT3 MIR4723 MIR2117HG MIR4707 RNU6ATAC3P MIR2117 MIR6506 SPINK4 CELSR2 S100A10 MRPS23 MLANA FECH NRP1 SACK1A-AS1 ZG16 MIR26A2 MAIP1 MIR7156 IL36R SLC17A2 LINC02213 SHLD1 EGFLAM-AS2 PFN1
MIR4312 SBNO1 MIR8072 RNA5SP328 CTNNA1 UGP2 SERPINA5 NQO1 EP300-AS1 GNLY CAPN10-DT CAPN10 SLC22A1 NKX1-2 MMP9 COX6B2 LGALS2 POR MIR4651 RN7SL835P MED11 IGSF21 RN7SKP52 LINC01476 RNF145
LMOD3 MB21D2 SNX6 RN7SL786P RNU6-333P SEPTIN2 LINC02043 MTMR14 GSDME VTI1B PACSIN2 SNRPC TPGS1 C5AR2 ZNF740 MEGF9 LINC01725 SERPINA4 TBCCD1 JAK1 ENO3 CSAD TMEM101 UTP11 RNU6-406P
LAT2 MIR4670 C11orf96 DLK2 MIR2276 SMARCB1 RNA5SP492 GRIFIN RNY4P27 DHRS3 PABPC3 SNORA108 RNU6-807P SNORA22B RNU6-201P ZBED11 FBXL5 SLC6A18 LINC01354 LINC01091 LINC01277 VTRNA2-1 LINC00575 TMEM214 FEM1A
POLH-AS1 RN7SL213P SLC43A1 DNAH17 RN7SKP226 MIR3161 CERS3-AS1 MIR4478 FES C22orf46P MIR181A1 LINC02356 LETMD1 BLVRA NPR2 BLOC1S4 NMT1 SLC2A4 UAP1
